Organism: Caenorhabditis elegans
Source: Alliance of Genome Resources disease annotations
Evidence codes: IEA electronic annotation

Associated genes (1):
- nipa-1 (Magnesium transporter NIPA2): implicated via orthology, IEA based on NIPA1 (Hsa)

Disease: hereditary spastic paraplegia 6
A hereditary spastic paraplegia that is usually characterized by rapidly progressive and severe spastic paraplegia and has material basis in mutation in the NIPA1 gene on chromosome 15q11.2.
Identifier: DOID:0110811
Synonyms: autosomal dominant familial spastic paraplegia type 3; autosomal dominant spastic paraplegia 6; autosomal dominant spastic paraplegia type 6; familial spastic paraplegia, autosomal dominant 3; FSP3; NIPA1-related condition
Parent terms: is a autosomal dominant disease; is a hereditary spastic paraplegia
